Gene list: CHEK2
Species: Homo sapiens
Database: Harmonizome dataset KEA Substrates of Kinases
Description: checkpoint kinase 2. In response to DNA damage and replication blocks, cell cycle progression is halted through the control of critical cell cycle regulators. The protein encoded by this gene is a cell cycle checkpoint regulator and putative tumor suppressor. It contains a forkhead-associated protein interaction domain essential for activation in response to DNA damage and is rapidly phosphorylated in response to replication blocks and DNA damage. When activated, the encoded protein is known to inhibit CDC25C phosphatase, preventing entry into mitosis, and has been shown to stabilize the tumor suppressor protein p53, leading to cell cycle arrest in G1. In addition, this protein interacts with and phosphorylates BRCA1, allowing BRCA1 to restore survival after DNA damage. Mutations in this gene have been linked with Li-Fraumeni syndrome, a highly penetrant familial cancer phenotype usually associated with inherited mutations in TP53. Also, mutations in this gene are thought to confer a predisposition to sarcomas, breast cancer, and brain tumors. This nuclear protein is a member of the CDS1 subfamily of serine/threonine protein kinases. Several transcript variants encoding different isoforms have been found for this gene. [provided by RefSeq, Apr 2012] (NCBI Entrez Gene Database, 11200)
Link: http://www.ncbi.nlm.nih.gov/gene/11200
Set type: kinase
Association: substrate-kinase associations from low-throughput or high-throughput phosphoproteomics data
Measurement: association by data aggregation

Genes (32):
- AATF (apoptosis antagonizing transcription factor)
- BDNF (brain derived neurotrophic factor)
- BRCA1 (BRCA1 DNA repair associated)
- CDC25A (cell division cycle 25A)
- CDC25C (cell division cycle 25C)
- CDS1 (CDP-diacylglycerol synthase 1)
- CHEK2 (checkpoint kinase 2)
- E2F1 (E2F transcription factor 1)
- E2F3 (E2F transcription factor 3)
- ELAVL1 (ELAV like RNA binding protein 1)
- FOXM1 (forkhead box M1)
- H1-2 (H1.2 linker histone, cluster member)
- LATS2 (large tumor suppressor kinase 2)
- MAPT (microtubule associated protein tau)
- MDM2 (MDM2 proto-oncogene)
- MDM4 (MDM4 regulator of p53)
- PLK1 (polo like kinase 1)
- PLK3 (polo like kinase 3)
- PML (PML nuclear body scaffold)
- PPP2R2A (protein phosphatase 2 regulatory subunit Balpha)
- PPP2R5A (protein phosphatase 2 regulatory subunit B'alpha)
- PPP2R5B (protein phosphatase 2 regulatory subunit B'beta)
- PPP2R5C (protein phosphatase 2 regulatory subunit B'gamma)
- PPP2R5D (protein phosphatase 2 regulatory subunit B'delta)
- PPP2R5E (protein phosphatase 2 regulatory subunit B'epsilon)
- RB1 (RB transcriptional corepressor 1)
- REV3L (REV3 like, DNA directed polymerase zeta catalytic subunit)
- TP53 (tumor protein p53)
- TRIM28 (tripartite motif containing 28)
- TTK (TTK protein kinase)
- VHL (von Hippel-Lindau tumor suppressor)
- XRCC1 (X-ray repair cross complementing 1)
